Organism: Danio rerio
Source: Gene Ontology annotations
Aspect: biological process
Evidence codes: IBA biological aspect of ancestor; IEA electronic annotation

Genes annotated directly (2):
- plat: involved in, IEA; IBA
- tmprss9 (transmembrane serine protease 9): involved in, IBA

GO term: plasminogen activation
The process in which inactive plasminogen is processed to active plasmin. This process includes cleavage at an internal Arg-Val site to form an N-terminal A-chain and C-terminal B-chain held together by a disulfide bond, and can include further proteolytic cleavage events to remove the preactivation peptide.
Identifier: GO:0031639
Synonyms: cleavage of plasminogen to plasmin
Parent terms: is a zymogen activation
